Abnormality of radial diaphysis
Homo sapiens, Human Phenotype Ontology gene annotations

An anomaly of the radial diaphysis.

Identifier: HP:0004027
Parent terms: is a Abnormal morphology of the radius; is a Anomaly of the upper limb diaphyses

Genes with this phenotype in their diseases (1):
- FLNA (filamin A): Melnick-Needles syndrome (OMIM:309350, 1/1)
